Organism: Homo sapiens
Source: DrugCentral

Targets (25):
- ACHE (acetylcholinesterase (Yt blood group)): pIC50 6.89; enzyme
- ADRA1A (adrenoceptor alpha 1A): pKi 5.699; gpcr
- ADRA2A (adrenoceptor alpha 2A): pKi 8.2; gpcr
- ADRA2B (adrenoceptor alpha 2B): pKi 6.156; gpcr
- ADRB1 (adrenoceptor beta 1): pKi 5.356; gpcr
- CHRM1 (cholinergic receptor muscarinic 1): pKi 6.047; gpcr
- CHRM2 (cholinergic receptor muscarinic 2): pKi 5.569; gpcr
- CHRM3 (cholinergic receptor muscarinic 3): pKi 6; gpcr
- CHRM4 (cholinergic receptor muscarinic 4): pKi 5.538; gpcr
- CHRM5 (cholinergic receptor muscarinic 5): pKi 5.569; gpcr
- CYP2D6 (cytochrome P450 family 2 subfamily D member 6 (gene/pseudogene)): pIC50 6.155; enzyme
- DRD3 (dopamine receptor D3): pKi 5.699; gpcr
- HRH1 (histamine receptor H1): pKi 5.959; gpcr
- HRH3 (histamine receptor H3): pKi 5.14; gpcr
- HTR2A (5-hydroxytryptamine receptor 2A): pKi 6.61; gpcr
- HTR2B (5-hydroxytryptamine receptor 2B): antagonist; pKi 5.3; gpcr
- HTR2C (5-hydroxytryptamine receptor 2C): pKi 6.4; gpcr
- HTR6 (5-hydroxytryptamine receptor 6): pKi 6.11; gpcr
- KCNH2 (potassium voltage-gated channel subfamily H member 2): pIC50 6.155; ion channel
- KCNK2 (potassium two pore domain channel subfamily K member 2): pIC50 4.85; ion channel
- SIGMAR1 (sigma receptor chaperone 1): pIC50 6.07; membrane receptor
- SLC29A4 (solute carrier family 29 member 4): inhibitor; pKi 4.64; transporter
- SLC6A2 (solute carrier family 6 member 2): pKd 6.62; transporter
- SLC6A3 (solute carrier family 6 member 3): pKd 5.444; transporter
- SLC6A4 (solute carrier family 6 member 4): inhibitor; mechanism of action; pKd 9.091; transporter

Compound: fluoxetine
